Organism: Homo sapiens
Source: Enrichr library Jensen DISEASES
Set type: genes associated with a disease
Resource: http://diseases.jensenlab.org/

Genes (9):
OVOL1, CTNNB1, TCHH, LEF1, HOXC13, OVOL2, KRT14, S100A3, CLEC2A

Gene list: Pilomatrixoma
